catecholaminergic polymorphic ventricular tachycardia 3
Xenopus tropicalis, Alliance of Genome Resources disease annotations

A catecholaminergic polymorphic ventricular tachycardia that is characterized by early onset mortality and has material basis in variation in the chromosomal region 7p22-p14.

Identifier: DOID:0060677
Synonyms: CPVT3; CVPT3; TECRL-RELATED CONDITION; TECRL-RELATED DISORDERS
Parent terms: is a catecholaminergic polymorphic ventricular tachycardia
Evidence codes: IEA electronic annotation

Associated genes (1):
- tecrl2 (trans-2,3-enoyl-CoA reductase-like 2): implicated via orthology, IEA based on TECRL (Hsa)
